GO term: glycosaminoglycan biosynthetic process
Species: Homo sapiens
Database: Gene Ontology annotations
Description: The chemical reactions and pathways resulting in the formation of glycosaminoglycans, any one of a group of linear polysaccharides composed of repeating disaccharide units.
Identifier: GO:0006024
Synonyms: glycosaminoglycan anabolism; glycosaminoglycan biosynthesis; glycosaminoglycan formation; glycosaminoglycan synthesis
Parent terms: is a aminoglycan biosynthetic process; is a glycosaminoglycan metabolic process
Child terms with annotated genes: hyaluronan biosynthetic process (5)
Aspect: biological process
Evidence codes: IBA biological aspect of ancestor; IDA direct assay; IEA electronic annotation; IMP mutant phenotype; NAS non-traceable author statement; TAS traceable author statement

Genes annotated directly (20):
- B3GALT6 (beta-1,3-galactosyltransferase 6): involved in, IMP PMID:11551958; IBA; IEA
- B3GAT1 (beta-1,3-glucuronyltransferase 1): involved in, IEA
- B3GAT3 (beta-1,3-glucuronyltransferase 3): involved in, NAS PMID:10842173; IDA PMID:24425863; IMP PMID:25893793; IEA
- B4GALT7 (beta-1,4-galactosyltransferase 7): involved in, IDA PMID:10438455; IDA PMID:20809901; IEA
- EXT1 (exostosin glycosyltransferase 1): involved in, IDA PMID:12907669
- EXT2 (exostosin glycosyltransferase 2): involved in, IDA PMID:12907669
- GALNT5 (polypeptide N-acetylgalactosaminyltransferase 5): involved in, TAS PMID:10545594
- GCNT2 (glucosaminyl (N-acetyl) transferase 2 (I blood group)): involved in, TAS PMID:8449405
- HAS1 (hyaluronan synthase 1): involved in, TAS PMID:8798544
- HEXA (hexosaminidase subunit alpha): involved in, IDA PMID:25645918
- HS3ST1 (heparan sulfate-glucosamine 3-sulfotransferase 1): involved in, IDA PMID:8900198; IDA PMID:9988768; IEA
- HS3ST2 (heparan sulfate-glucosamine 3-sulfotransferase 2): involved in, IDA PMID:9988768
- HS3ST3A1 (heparan sulfate-glucosamine 3-sulfotransferase 3A1): involved in, IDA PMID:15304505; IDA PMID:9988768
- HS3ST3B1 (heparan sulfate-glucosamine 3-sulfotransferase 3B1): involved in, IDA PMID:9988768
- PXYLP1 (2-phosphoxylose phosphatase 1): involved in, IDA PMID:24425863
- TGDS (TDP-glucose 4,6-dehydratase): involved in, IDA PMID:40836090; IEA
- UGDH (UDP-glucose 6-dehydrogenase): involved in, IDA PMID:27966912; IBA
- UXS1 (UDP-glucuronate decarboxylase 1): involved in, IDA PMID:40836090
- XYLT1 (xylosyltransferase 1): involved in, TAS PMID:11099377
- XYLT2 (xylosyltransferase 2): involved in, NAS PMID:11099377

Further genes annotated to more specific terms (4):
ABCC5, HAS3, IL1B, HAS2
